Phenotype: chemical compound accumulation: decreased (campesterol | sitosterol | stigmastanol)
Species: Saccharomyces cerevisiae S288C
Database: Saccharomyces Genome Database phenotype annotations
Parent terms: is a chemical compound accumulation: decreased

Genes whose perturbation gives this phenotype (1):
- AUS1 (ATP-binding cassette sterol transporter AUS1): null, classical genetics, anaerobic, three times less uptake of plant sterols under anaerobic conditions PMID:31830308
